absent spongiotrophoblast layer
Mus musculus, Mouse Genome Informatics, Mammalian Phenotype annotations of single-gene genotypes

absence of the middle layer of the placenta between the outermost giant cells and the innermost labyrinth layer; it has a structural role and also produces several layer-specific secreted factors

Identifier: MP:0012100
Parent terms: is a abnormal spongiotrophoblast layer morphology

Genes whose perturbation gives this phenotype (4):
- Ascl2 (achaete-scute family bHLH transcription factor 2): Ascl2<tm1Alj>/Ascl2<tm1Alj> PMID:8090202; Ascl2<tm1Alj>/Ascl2<tm1Alj> PMID:7773285
- Esrrb (estrogen related receptor, beta): Esrrb<tm1Vgi>/Esrrb<tm1Vgi> PMID:9285590
- Foxd3 (forkhead box D3): Foxd3<tm2Lby>/Foxd3<tm2Lby> PMID:16039639; Foxd3<tm1Lby>/Foxd3<tm1Lby> PMID:16039639
- Socs3 (suppressor of cytokine signaling 3): Socs3<tm1Wsa>/Socs3<tm2.1Wsa> PMID:12754505
